Rab GDP-dissociation inhibitor activity
Canis lupus familiaris, Gene Ontology annotations

Prevents the dissociation of GDP from the small GTPase Rab, thereby preventing GTP from binding.

Identifier: GO:0005093
Parent terms: is a GDP-dissociation inhibitor activity
Aspect: molecular function
Evidence codes: IBA biological aspect of ancestor; IEA electronic annotation; ISS sequence or structural similarity

Genes annotated directly (3):
- A0A8I3PPL6: enables, IEA; IBA
- GDI2 (GDP dissociation inhibitor 2): enables, IEA; IBA
- GDI1 (GDP dissociation inhibitor 1): enables, IEA; ISS; IBA
